Organism: Rattus norvegicus
Source: Alliance of Genome Resources disease annotations
Evidence codes: IEA electronic annotation

Associated genes (1):
- Des (desmin): implicated via orthology, IEA based on DES (Hsa), Des (Mmu)

Disease: dilated cardiomyopathy 1I
A dilated cardiomyopathy that has material basis in mutation in the DES gene on chromosome 2q35.
Identifier: DOID:0110431
Synonyms: CMD1I
Parent terms: is a monogenic disease; is a dilated cardiomyopathy
